Organism: Saccharomyces cerevisiae S288C
Source: Gene Ontology annotations
Aspect: cellular component
Evidence codes: IBA biological aspect of ancestor; IDA direct assay

Genes annotated directly (1):
- VPS64 (Vps64p): located in, IDA PMID:22782902

Genes annotated directly: is active in, IBA (16):
- ERV25 (Erv25p)
- ERP2 (Erp2p)
- ERP5 (Erp5p)
- EMP47 (Emp47p)
- ERP6 (Erp6p)
- ERP1 (Erp1p)
- ERV29 (protein ERV29)
- YIF1 (protein transporter YIF1)
- ERP4 (Erp4p)
- SEC21 (coatomer subunit gamma)
- EMP24 (Emp24p)
- SSP120 (nucleobindin SSP120)
- YMD8 (Ymd8p)
- UIP5 (Uip5p)
- ERP3 (Erp3p)
- EMP46 (Emp46p)

Further genes annotated to more specific terms (8):
BET3 BET5 NVJ2 TRS20 TRS23 TRS31 TRS33 VMA21

GO term: endoplasmic reticulum-Golgi intermediate compartment
A complex system of membrane-bounded compartments located between endoplasmic reticulum (ER) and the Golgi complex, with a distinctive membrane protein composition; involved in ER-to-Golgi and Golgi-to-ER transport.
Identifier: GO:0005793
Synonyms: EGTC; endoplasmic reticulum-Golgi transport container; ER-Golgi intermediate compartment; ER-Golgi transport container; ERGIC; pre-Golgi intermediate compartment
Parent terms: is a intracellular membrane-bounded organelle; part of cytoplasm
Child terms with annotated genes: endoplasmic reticulum-Golgi intermediate compartment membrane (2); TRAPPI protein complex (6)
